Measles virus strain MVi/Texas.USA/4.07 nucleocapsid protein (gene: N)
Homo sapiens, Enrichr library Virus-Host PPI P-HIPSTer 2020

Set type: human proteins that interact, or are predicted to interact, with a virus or viral protein
Resource: http://phipster.org/

Genes (9):
- GGA3 (golgi associated, gamma adaptin ear containing, ARF binding protein 3)
- STAM2 (signal transducing adaptor molecule 2)
- TOM1L2 (target of myb1 like 2 membrane trafficking protein)
- GGA2 (golgi associated, gamma adaptin ear containing, ARF binding protein 2)
- GGA1 (golgi associated, gamma adaptin ear containing, ARF binding protein 1)
- TOM1L1 (target of myb1 like 1 membrane trafficking protein)
- HGS (hepatocyte growth factor-regulated tyrosine kinase substrate)
- TOM1 (target of myb1 membrane trafficking protein)
- STAM (signal transducing adaptor molecule)
